Organism: Homo sapiens
Source: Alliance of Genome Resources disease annotations
Evidence codes: IAGP association of genotype and phenotype

Associated genes (2):
- ACP5 (acid phosphatase 5, tartrate resistant): implicated, IAGP
- PRKG2 (protein kinase cGMP-dependent 2): implicated, IAGP

Further genes annotated to more specific terms (8):
- GPX4 (glutathione peroxidase 4)
- COL2A1 (collagen type II alpha 1 chain)
- PAM16 (presequence translocase associated motor 16)
- TRPV4 (transient receptor potential cation channel subfamily V member 4)
- PLCB3 (phospholipase C beta 3)
- FN1 (fibronectin 1)
- CFAP410 (cilia and flagella associated protein 410)
- PCYT1A (phosphate cytidylyltransferase 1A, choline)

Disease: spondylometaphyseal dysplasia
An osteochondrodysplasia characterized by platyspondyly (flattened vertebrae) and marked hip and knee metaphyseal lesions.
Identifier: DOID:0112295
Synonyms: SMD; spondylometaphyseal dysplasia (Smd); spondylometaphyseal dysplasias
Parent terms: is a osteochondrodysplasia
Child terms with annotated genes: spondylometaphyseal dysplasia Kozlowski type (1); spondylometaphyseal dysplasia Algerian type (1); spondylometaphyseal dysplasia corner fracture type (1); spondylometaphyseal dysplasia Sedaghatian type (1); axial spondylometaphyseal dysplasia (1); spondylometaphyseal dysplasia with cone-rod dystrophy (1); spondylometaphyseal dysplasia with corneal dystrophy (1); spondylometaphyseal dysplasia Megarbane-Dagher-Melike type (1)
